embryonic olfactory bulb interneuron precursor migration (GO:0021831)
Mus musculus, miEAA, GO Annotations indirect mature

microRNAs (1):
- mmu-miR-124-3p
